microRNA set: Euarchontoglires
Species: Rattus norvegicus
Database: miEAA, MirGeneDB node family precursor

microRNAs (2):
- rno-mir-511
- rno-mir-770
